Phenotype: decreased protein localization to cell tip during cellular response to salt stress
Species: Schizosaccharomyces pombe
Database: PomBase single-locus phenotype annotations
Description: A cell phenotype observed in the vegetative growth phase of the life cycle in which the localization of a protein to the cell tip is decreased during a cellular response to salt stress.
Identifier: FYPO:0004468
Synonyms: decreased protein localisation to cell tip during cellular response to salt stress; decreased protein localization to cell end during cellular response to salt stress; decreased protein localization to cell tip during cellular response to salt stress during vegetative growth; reduced protein localization to cell tip during cellular response to salt stress
Parent terms: is a decreased protein localization to cell tip during vegetative growth

Genes whose perturbation gives this phenotype (3):
- bch1 (ChAPs family protein): bch1delta (deletion, microscopy) PMID:39540318
- cfr1 (CHS5-like protein Cfr1): cfr1delta (deletion, microscopy) PMID:39540318
- rad24 (14-3-3 protein Rad24): rad24+ (wild_type, Overexpression, microscopy) PMID:24451546
